microRNA family: miR-4-3p
Species: Drosophila melanogaster
Database: TargetScan Fly 7.2
Method: predicted from conserved seed matches in 3' UTRs; 8mer sites are usually the strongest, then 7mer-m8 and 7mer-A1

Predicted targets whose best site is 7mer-a1 (153):
Unc-115a, ebi, DIP-zeta, CG13995, Vha55, Syx17, Syx7, nw, orb, Tudor-SN, CG43291, pippin, dpp, ScsbetaA, CG18766, CG11593, CG42324, uif, side-IV, beat-IIb, Pgm2a, csw, cno, Sec71, galla-1,
Gyc88E, eloF, slou, foxo, Lis-1, alt, Rrp45, CG8500, Khc, CG33502, CG4511, Sec16, s-cup, axed, nocte, chb, drn, CG32651, unc-104, Shal, Rbcn-3A, CG46321, CG32647, unk, Gk2,
eRF3, Cirl, phtf, CG17270, Unr, Syn2, tkv, CG43732, GABA-B-R1, Pkn, Ras85D, CG8034, Myo61F, CG4393, CPT2, CG42319, Ak1, Csk, Edc3, rdx, CG32669, RhoGAP19D, CG31224, CG9411, dos,
RalGPS, Galphaf, CG9896, Mrtf, CG11975, CG4577, grk, CG31016, tamo, CG13465, CG5399, BobA, CG10916, CG12769, Pgam5-2, Septin1, toe, NaCP60E, Dop1R1, arr, mei-P26, Usp10, Hers, CG15772, cold,
wb, jing, CG5989, Osi12, TTLL1A, hkb, dah, CG14717, CG17230, PIG-K, BI-1, CG14535, Hipk, sano, CG5065, unc-45, Ank2, CG5674, sog, hppy, Chpf, Arfrp1, jim, Herp, jus,
CCHa1-R, Grip84, moody, Chd1, Ac13E, bwa, cert, ifc, RapGAP1, TpnC25D, CG34135, CG13921, CanA-14F, Elp5, CG10948, Plc21C, cnc, Mad, Ehbp1, CG32500, Lrt, br, bru1, dy, CG12910,
CG32857, Drep2, Etfb

Predicted targets whose best site is 7mer-m8 (148):
Cad96Ca CG42674 bcd gas CG13344 Frq2 CG44422 bc10 CG1513 Trpml Np CG33521 CG8301 ric8a CG13606 E(spl)mdelta-HLH CG32278 kuz dally nAChRalpha5 sas Pka-C1 CG5447 pns CG14043
jv scrt Rgk3 CG3078 brp Mef2 Nulp1 CG10809 lilli CG31145 Amph CanB CG32085 Smurf fz4 CG11414 subdued chinmo fus Pde1c CG13685 Agpat2 Usp16-45 CG8745 ps
CG7884 hpo Mipp1 CG30392 CG4596 CG5516 CG15643 CG14883 msl-1 garz Pura sm CG12155 CG1317 dpr6 CG5612 E(spl)m7-HLH Ret spdi CG42340 mamo CG10019 CG5276 Hs3st-B CG43066
alpha-Est10 IKKbeta Mrp5 aop alpha-Man-IIb CG45086 mino CG42638 mub Nrt Rabex-5 Wsck bap nerfin-1 CG14960 CG7781 Vrp1 CG8993 E(spl)mgamma-HLH CG11537 CG34357 C15 witty Hr38 Asph
CG33090 Hk Cdc50 ProRS-m CG8841 SmydA-3 Pvr loco Cf2 CG11529 Irk1 CG10936 Ts inc CG6959 scpr-B fdl l(3)neo38 CG7011 para Frq1 CG4619 RSG7 Gycbeta100B CG7772
kek6 Teh4 nAChRalpha3 Klp98A nahoda stx sosie dtn Osi9 Tl CG32547 sbb fz3 CG8468 nito CG8726 ago bab2 alpha-Est9 CG32982 Cks85A CDase CG10359

Predicted targets whose best site is 8mer (197):
a6, Ace, AGO1, Alk, alka, AOX1, AP-1sigma, aqz, ASPP, aux, babo, baz, beat-VII, bgm, bin3, Brd, brk, Bsg, BuGZ, c11.1, Ca-beta, Cam, Camta, Cbp53E, CdGAPr,
CG12025, CG12121, CG12290, CG12541, CG12822, CG13272, CG13578, CG13630, CG13634, CG13739, CG13954, CG14005, CG14015, CG14186, CG14234, CG14478, CG15080, CG1578, CG16798, CG18135, CG30419, CG31191, CG31468, CG31687, CG31688,
CG32204, CG32206, CG3308, CG33143, CG3630, CG3961, CG42260, CG42327, CG42507, CG42750, CG42788, CG43707, CG45002, CG4558, CG4882, CG5521, CG5639, CG6051, CG6656, CG7556, CG8192, CG9518, chn, cic, Cln7,
cm, Cngl, Corin, corto, crol, cue, CycD, Cyp6a18, DAT, dco, DCP2, Dgk, dhd, dikar, dock, Dora, Dpp10, Dscam1, E(spl)m3-HLH, E(spl)m4-BFM, E(spl)m5-HLH, E(spl)malpha-BFM, Efa6, Eip74EF, emc,
Fas1, FER, Fitm, FMRFaR, fmt, form3, frc, frtz, fz, Galphaq, Ggamma1, glob1, Glut4EF, GPHR, hbt, heix, hid, HisT, ics, igl, inaC, Jhbp7, krz, Kua, l(3)L1231,
La, LanB2, ldd, Liprin-alpha, lqf, mAChR-A, MCU, Miro, Mkk4, Mlf, MRP, mRpL48, Myc, Nckx30C, ND-B14.5B, Nepl4, net, Nf1, Nrx-1, Nxf3, ort, Osi7, pcs, pHCl-1, PKD,
Ppcs, promL, PsGEF, Rab3-GEF, Rbp6, red, Reg-5, RhoGAP100F, RhoGAP18B, rib, RN-tre, ro, Rtel1, RtGEF, Sdr, Shab, shakB, Shaw, side-VIII, SK, sli, Slip1, Snoo, Socs44A, Srpk79D,
Srr, ssp2, Sur-8, svr, Swim, Syt12, Syt14, Tango11, Tango9, Tep3, Timp, tipE, toc, Tom, trio, TTLL5, TyrR, Upf2, Usf, Vav, vvl, wdb
